oxygen transport
Gallus gallus, Gene Ontology annotations

The directed movement of oxygen (O2) into, out of or within a cell, or between cells, by means of some agent such as a transporter or pore.

Identifier: GO:0015671
Parent terms: is a gas transport
Aspect: biological process
Evidence codes: IBA biological aspect of ancestor; IEA electronic annotation

Genes annotated directly (2):
- CYGB (cytoglobin): involved in, IEA
- GBE (globin E): involved in, IEA

Genes annotated directly: involved in, IEA; IBA (8):
- HBA1 (hemoglobin subunit alpha 1)
- HBAD (hemoglobin alpha, subunit D)
- HBB
- HBBR (hemoglobin beta, subunit rho)
- HBE (hemoglobin subunit epsilon)
- HBE1 (hemoglobin subunit epsilon 1)
- HBZ (hemoglobin subunit zeta)
- MB (myoglobin)
